Organism: Homo sapiens
Source: Enrichr library Rummagene transcription factors
Set type: gene sets mined from supplementary tables of open-access papers
Resource: https://rummagene.com/

Genes (29):
DHH, TEAD4, CFP, GPR161, SKOR1, SIGLEC10, ATP2B4, TMEM255B, HDLBP, SPARC, CD93, POLE2, IER2, FCHSD2, TRPV2, SIGLEC11, ABL1, PASK, FCGR2C, FCGR2A, FCGR2B, UBC, RASGRP4, MC2R, PUS7,
LHFPL2, SIGLEC16, DIAPH2, COL15A1

Gene set: PMC10363146-41598 2023 38681 MOESM1 ESM.pdf-460-KLF2 KLF2
Study: PMC10363146
